positive regulation of vulval development (GO:0040026)
Caenorhabditis elegans, WormEnrichr library GO Biological Process GeneRIF Predicted zscore

Set type: genes predicted for the term from their co-expression with genes already linked to it

Genes (200):
aakb-1, acy-1, acy-3, agr-1, alg-1, apb-1, apl-1, apm-1, arrd-25, asd-2, atgp-1, B0286.1, B0353.1, bam-2, bicd-1, blmp-1, C02B10.3, C09F5.1, C11E4.6, C17H11.6, C35E7.4, C48E7.1, cdh-9, ceh-20, ceh-48,
clc-5, clc-6, clc-8, cnb-1, cutl-28, cwn-2, deb-1, dep-1, dgk-2, dhcr-7, dim-1, dlk-1, dmd-6, dmd-7, dnj-24, dsh-1, dyc-1, eat-16, efn-2, egal-1, egl-15, egl-19, egl-30, egl-44, elt-3,
eva-1, exc-5, F10G8.8, F11D5.1, F11E6.8, F14B8.5, F14B8.6, F16F9.1, F20D6.10, F26F12.3, F33G12.6, F42C5.9, F43B10.1, F45E1.1, F53A10.2, F54E4.3, F57A8.1, F57G12.1, fln-2, fos-1, frm-2, frm-3, ftt-2, gei-13, gei-15,
gid-2, gldi-7, his-71, hlb-1, hlh-30, hum-4, iff-2, insc-1, inx-1, inx-13, inx-17, inx-5, jmjd-3.1, jph-1, K09F5.6, kgb-1, kin-20, kin-29, klc-2, ldb-1, let-522, lron-9, ltd-1, M117.1, mab-31,
magu-2, magu-4, math-41, mca-2, mig-10, mig-15, miz-1, mtcl-1, nhr-1, nhr-100, nhr-3, nhr-31, nhr-43, nhr-97, nhx-5, nsy-4, pac-1, pes-4, pmpl-1, pptr-1, pqn-18, pros-1, ptb-1, ptp-1, ptp-4A2,
ptr-5, R03H10.2, R06A10.4, rcan-1, rfip-1, rga-5, rhgf-2, ric-3, rig-3, rpl-11.2, rrc-1, rsbp-1, sad-1, sdpn-1, sem-4, set-19, set-30, shn-1, smp-1, snf-11, soc-2, somi-1, spv-1, sup-12, sup-37,
syd-2, syd-9, sym-2, T13C2.3, T13H5.1, T14B1.1, T19C3.4, T19C4.1, T28D6.4, tag-273, tag-278, tag-343, tmc-2, tni-1, tns-1, tnt-3, toca-1, trpa-1, tsp-11, tsp-14, tsp-20, ttbk-7, ttx-1, ttyh-1, twk-18,
uig-1, unc-1, unc-112, unc-115, unc-129, unc-43, unc-6, unc-70, unc-82, unc-83, unc-96, vab-3, vab-9, W03G11.4, W05F2.4, W06H8.6, wrk-1, Y102A11A.2, Y44A6D.3, Y67D8C.9, zag-1, ZC190.4, ZC449.5, ZK287.1, ztf-27
